# nucleoside phosphate metabolic process

Organism: Escherichia coli K-12
Source: Gene Ontology annotations
Aspect: biological process
Evidence codes: IBA biological aspect of ancestor

The chemical reactions and pathways involving any phosphorylated nucleoside.

Genes annotated directly (3):
- nudE (ADP-sugar diphosphatase NudE): involved in, IBA
- nudF (ADP-sugar pyrophosphatase): involved in, IBA
- nudK (GDP-mannose hydrolase): involved in, IBA

Further genes annotated to more specific terms (176):
add, pyrG, acs, purD, purL, yghR, pta, cysQ, ackA, accB, amn, hpt, ydcK, nrdA, speG, frlB, mocA, nadB, atpA, rdgB, atpF, atpC, nudC, pfkA, hldE,
gmhB, phnN, atpH, pyrB, pyrD, yfbR, guaA, ushA, ndk, guaC, murA, relA, bcsA, carA, cyaA, cpsB, rfbC, purU, tesB, nrdG, purN, pgk, kdsB, dfp, purC,
pykF, rfbB, gmd, gpt, udp, rpiB, pyrC, upp, deoB, yghT, pfkB, scpA, tpiA, apt, fliI, scpC, pntA, talB, tdk, adk, pykA, manA, purB, citD, carB,
yhfW, fadD, udk, glk, gpmA, ytjC, talA, accC, nadK, atpB, nadR, zwf, citF, ugd, galF, mutT, pgl, spoT, gapA, atpG, accA, tktA, citE, fcl, glmM,
tktB, arnA, nagB, pyrL, fbaA, coaA, glmS, prs, purH, purT, rpe, pyrE, gsk, pyrH, purA, atpD, purE, thyA, pyrI, purK, purM, galU, rfbD, sucC, cpdB,
nadA, rfaD, mdh, alsE, rfbA, gpp, nadE, accD, pyrF, purR, ribF, tmk, bcsB, aceF, umpH, feaB, purF, sthA, coaD, dcd, mobA, guaB, atpE, sgcE, pgi,
cpsG, nrdD, nadD, coaE, yciA, eno, gmk, nadC, ubiX, nnr, rffG, gpmM, pntB, xapA, dgt, nrdB, rpiA, gnd, cmk, mazG, pncB, pncA, dut, glmU, umpG,
yjjG

Identifier: GO:0006753
Synonyms: nucleoside phosphate metabolism
Parent terms: is a organophosphate metabolic process; is a nucleobase-containing small molecule metabolic process
Child terms with annotated genes: acyl-CoA metabolic process (17); nucleotide metabolic process (126); nucleoside monophosphate metabolic process (44); nucleoside diphosphate metabolic process (24); purine nucleoside triphosphate metabolic process (30); pyrimidine nucleoside triphosphate metabolic process (11); nucleotide-sugar metabolic process (27); coenzyme A metabolic process (5); nucleoside bisphosphate metabolic process (4); nucleoside phosphate catabolic process (29); nucleoside phosphate biosynthetic process (116)
